RNA localization to chromatin
Macaca mulatta, Gene Ontology annotations

A process in which RNA is transported to and maintained in a part of a chromosome that is organized into chromatin.

Identifier: GO:1990280
Synonyms: RNA localisation to chromatin
Parent terms: is a RNA localization
Aspect: biological process
Evidence codes: IEA electronic annotation

Genes annotated directly (1):
- HNRNPU (heterogeneous nuclear ribonucleoprotein U): involved in, IEA
